PMC10349856-41540 2023 294 MOESM1 ESM.pdf-8-MAP3K5 MAP3K5
Homo sapiens, Enrichr library Rummagene kinases

Study: PMC10349856
Set type: gene sets mined from supplementary tables of open-access papers
Resource: https://rummagene.com/

Genes (18):
- MAP3K7 (mitogen-activated protein kinase kinase kinase 7)
- MAP3K8 (mitogen-activated protein kinase kinase kinase 8)
- MAP4K1 (mitogen-activated protein kinase kinase kinase kinase 1)
- MAP4K4 (mitogen-activated protein kinase kinase kinase kinase 4)
- MAPK1 (mitogen-activated protein kinase 1)
- MAPK14 (mitogen-activated protein kinase 14)
- MAPK3 (mitogen-activated protein kinase 3)
- MAPK7 (mitogen-activated protein kinase 7)
- MAPK8 (mitogen-activated protein kinase 8)
- MAPK9 (mitogen-activated protein kinase 9)
- MAPKAPK2 (MAPK activated protein kinase 2)
- MCL1 (MCL1 apoptosis regulator, BCL2 family member)
- MDM2 (MDM2 proto-oncogene)
- MICA (MHC class I polypeptide-related sequence A)
- MICB (MHC class I polypeptide-related sequence B)
- MMP1 (matrix metallopeptidase 1)
- MMP13 (matrix metallopeptidase 13)
- MMP3 (matrix metallopeptidase 3)
